Organism: Drosophila melanogaster
Source: Gene Ontology annotations
Aspect: molecular function
Evidence codes: IBA biological aspect of ancestor; ISS sequence or structural similarity

Genes annotated directly (1):
- CG6230 (uncharacterized protein): enables, ISS; IBA

Genes annotated directly: enables, ISS (4):
- Pex6 (Peroxin 6)
- nmd (no mitochondrial derivative)
- Pex1 (Peroxin 1)
- CG4701 (uncharacterized protein)

GO term: membrane protein dislocase activity
The activity of removing a protein from a membrane, by binding to a transmembrane helical fragment of a tail-anchored protein and releasing it from the the hydrophobic region of one or both lipid bilayers. The reaction is driven by ATP hydrolysis.
Identifier: GO:0140567
Parent terms: is a protein carrier activity; is a ATP-dependent activity
